proteolysis (GO:0006508)
Rattus norvegicus, miEAA, GO Annotations indirect mature

microRNAs (16):
- rno-let-7e-5p
- rno-miR-101a-3p
- rno-miR-101b-3p
- rno-miR-125a-5p
- rno-miR-132-3p
- rno-miR-190a-5p
- rno-miR-21-5p
- rno-miR-27b-3p
- rno-miR-290
- rno-miR-29b-3p
- rno-miR-301a-3p
- rno-miR-338-3p
- rno-miR-34a-5p
- rno-miR-382-5p
- rno-miR-664-3p
- rno-miR-7a-5p
